Organism: Homo sapiens
Source: Harmonizome dataset TISSUES Text-mining Tissue Protein Expression Evidence Scores
Set type: tissue
Association: protein-tissue associations from automated text-mining of biomedical literature
Measurement: association by text-mining

Genes (335):
CNGA2 TMTC1 CNGA4 CNGB1 ANO2 ADCY2 ASCL1 RIC8B GAP43 EBF1 NEUROG1 CALM3 CALM2 CALM1 ADCY3 ROBO2 KIRREL2 CNGA3 GCDH OR6Y1 GUCY2D GNGT2 FEZF1 UMODL1 BEX2
BEX1 RTP2 ZNF423 GRK3 S100A5 OR3A1 LGALS4 NRP2 EBF3 GNRH1 DRAXIN CALB2 OR2W3 NXNL2 PLCXD3 LHX2 TH TRPM5 NGFR NCAM1 EPHA5 HMOX2 OR4N4 ANOS1 PDE1C
APLP2 MECP2 NMNAT2 SUCLG2 RAP1GAP2 CEP290 KIRREL3 EFNA3 GUCY1A2 GUCY1B2 EBF4 GUCY2F H2BC21 FEZF2 LRRC3B BDNF EML5 REG3G KLF7 NDUFA9 NGF DSCAM BBS4 GLB1 LGALS1
IARS1 SQOR OR1D2 BEST2 NEUROD1 EBF2 SEMA3A ERMN KCNT2 NXNL1 CASP3 IGSF8 ENO2 NRP1 RTP1 EMX1 PCDH11Y IFT140 IFT52 GNA15 PCDH11X B3GNT1 SEMA3F ABI3BP PCDH20
GNA11 ATF5 NPY CRMP1 MXD4 SCARB2 RGS3 FGFR1 ABLIM1 PIK3CB TTC8 ADAM21 PCNA SLC24A1 PLXDC2 SERPINE2 SCN9A CD36 DSCAML1 OR51E1 KDM1A DLX5 OLFM2 EMX2 NDUFB11
MAP1B PLCB2 GDF11 SCARB1 SYP PACS1 CDH15 GUCY1A1 NTF3 NOCT MYCBP2 RASGRP4 DPYSL5 HES6 CAPZA1 SARM1 NRCAM PDE4A NES CHD7 TRPA1 NAV2 SIM2 IFT57 ATP5MC3
TET3 PDE1A FOXG1 ALPP GUCY1B1 CITED2 REEP1 CDH10 SLC22A20P CAPS SLC24A4 ANO1 GOPC ELK4 UNCX SIX1 CNTLN KIFAP3 IL1RAPL1 CNGA1 NRTN CROCC STOM NPS COLQ
GRM1 CYP26B1 CNTN4 NCALD NPR1 AQR ACTL6A CALB1 PDE6C PRNP MNX1 GJD2 SEMA4C NEU4 OLIG3 STMN2 HSPA8 GDNF CDH2 IGKV1-17 MKS1 SEMA4B DMBX1 NEFM BIN3
DNMT3A GFAP FGF2 KCNN2 CELSR2 RNF25 SYNPR NEUROG2 PITPNM1 ROBO1 MYO7A HSPA4 BTNL2 FAF1 NSMF GJA1 MPDZ SOX2 GUCY2C NOTCH1 KIF17 GNRHR PLXNB2 NOTCH2NLA NOTCH2
GNAQ AGAP2 GAD2 KIF3B TAC4 CNTF PLXNA3 TOM1 TUBB2A KCNN3 CELSR1 RGS2 UGT2A1 NPR2 HACD1 SCN8A NOTCH3 FST TRPV1 ARRB2 MAP6 CA2 TNC CNGB3 FOS
HBG2 PHYH LIFR HOMER2 TUBB PANX1 BACE1 DARS1 HCN4 CDH8 PLXNA4 CETN2 NRG2 EFNA5 PCDH10 PLXNA1 MECOM SEMA4A CAV2 PIK3CG CREB1 LCMT2 KLF10 NOTCH4 KIF1A
EPHB2 TAAR1 SIAH2 YWHAH PANX2 HCN1 ADRB2 UAP1 XPR1 PLEK SPRY4 RHO RBFOX3 GCAT SUCLG1 ERBB4 GABBR1 IFT88 EMILIN1 OLFM4 MAPT HES5 DVL3 LMO1 P2RX1
ATP7A PLCD1 RCOR1 GJC1 SLC8A1 DPYSL3 DGCR8 BAX SCN3A ITPR3 HPCA NRXN1 ALDH1A3 PAX6 CNTN6 ROBO3 MYBL1 DES PTPRN DNAH8 PROKR2 RPGR ELAVL3 KCNC4 APLP1
PSPN TRO ADIPOR1 RYK NUCB2 SOX10 GRB2 TRPC1 BMP4 FZD7

Gene set: olfactory receptor neuron
Neurons in the olfactory epithelium with proteins that bind, and thus detect, odorants. Olfactory receptor neurons are bipolar. Unlike other neurons, they can be generated from precursor cells in adults. (BRENDA Tissue and Enzyme Source Ontology, BTO_0004185)
